Gene list: CARBAMAZEPINE
Species: Homo sapiens
Database: Harmonizome dataset DGIdb Drug Targets 2026
Description: A dibenzoazepine that is 5H-dibenzo[b,f]azepine carrying a carbamoyl substituent at the azepine nitrogen, used as an anticonvulsant. (Chemical Entities of Biological Interest Ontology, CHEBI_3387)
Link: https://dgidb.org/results?searchType=drug&searchTerms=CARBAMAZEPINE
Set type: drug
Association: protein-drug associations by data aggregation and curation
Measurement: association by data aggregation

Genes (45):
- HSPA1L (heat shock protein family A (Hsp70) member 1 like)
- BAG6 (BAG cochaperone 6)
- MLN (motilin)
- MICA (MHC class I polypeptide-related sequence A)
- PRRC2A (proline rich coiled-coil 2A)
- POU5F1 (POU class 5 homeobox 1)
- HSPA1A (heat shock protein family A (Hsp70) member 1A)
- PSORS1C1 (psoriasis susceptibility 1 candidate 1)
- RALBP1 (ralA binding protein 1)
- FZD8 (frizzled class receptor 8)
- LTA (lymphotoxin alpha)
- TNFRSF1B (TNF receptor superfamily member 1B)
- NR1I3 (nuclear receptor subfamily 1 group I member 3)
- HLA-DQA1 (major histocompatibility complex, class II, DQ alpha 1)
- HLA-DRB1 (major histocompatibility complex, class II, DR beta 1)
- HLA-DQB1 (major histocompatibility complex, class II, DQ beta 1)
- CYP1A1 (cytochrome P450 family 1 subfamily A member 1)
- CYP2C8 (cytochrome P450 family 2 subfamily C member 8)
- GGT1 (gamma-glutamyltransferase 1)
- HLA-B (major histocompatibility complex, class I, B)
- BGLAP (bone gamma-carboxyglutamate protein)
- CYP2B6 (cytochrome P450 family 2 subfamily B member 6)
- PRL (prolactin)
- TNF (tumor necrosis factor)
- CYP3A5 (cytochrome P450 family 3 subfamily A member 5)
- SCN5A (sodium voltage-gated channel alpha subunit 5)
- XK (X-linked Kx blood group antigen, Kell and VPS13A binding protein)
- HLA-A (major histocompatibility complex, class I, A)
- SCN7A (sodium voltage-gated channel alpha subunit 7)
- SCN11A (sodium voltage-gated channel alpha subunit 11)
- ALK (ALK receptor tyrosine kinase)
- SCN3A (sodium voltage-gated channel alpha subunit 3)
- SCN4A (sodium voltage-gated channel alpha subunit 4)
- SCN2A (sodium voltage-gated channel alpha subunit 2)
- SCN8A (sodium voltage-gated channel alpha subunit 8)
- SCN1A (sodium voltage-gated channel alpha subunit 1)
- SCN10A (sodium voltage-gated channel alpha subunit 10)
- SCN9A (sodium voltage-gated channel alpha subunit 9)
- NR3C1 (nuclear receptor subfamily 3 group C member 1)
- CYP2C9 (cytochrome P450 family 2 subfamily C member 9)
- CYP2C19 (cytochrome P450 family 2 subfamily C member 19)
- CYP1A2 (cytochrome P450 family 1 subfamily A member 2)
- CYP2D6 (cytochrome P450 family 2 subfamily D member 6 (gene/pseudogene))
- CYP3A4 (cytochrome P450 family 3 subfamily A member 4)
- AR (androgen receptor)
